Organism: Drosophila melanogaster
Source: FlyEnrichr library GO Biological Process GeneRIF Predicted zscore
Set type: genes predicted for the term from their co-expression with genes already linked to it

Genes (64):
- dlp (dally-like)
- comm (commissureless)
- heph (hephaestus)
- bou (boudin)
- CtBP (C-terminal Binding Protein)
- pcs (parcas)
- chm (chameau)
- Doc2 (Dorsocross2)
- sdk (sidekick)
- Psi (P-element somatic inhibitor)
- Antp (Antennapedia)
- chn (charlatan)
- B-H1 (BarH1)
- ogre (optic ganglion reduced)
- en (engrailed)
- Sema2b (Semaphorin 2b)
- Doc1 (Dorsocross1)
- ara (araucan)
- Delta (delta)
- rec (recombination-defective)
- mid (midline)
- jing (jing)
- grh (grainy head)
- hh (hedgehog)
- CBP (sarcoplasmic calcium-binding protein)
- wg (wingless)
- drl (derailed)
- shg (shotgun)
- zld (zelda)
- E(spl)m7-HLH (Enhancer of split m7, helix-loop-helix)
- nmo (nemo)
- S (Star)
- nkd (naked cuticle)
- fj (four-jointed)
- grn (grain)
- Dlish (Dachs ligand with SH3s)
- ab (abrupt)
- gcm (glial cells missing)
- Fas3 (Fasciclin 3)
- AGO1 (Argonaute-1)
- Inx3 (Innexin 3)
- noc (no ocelli)
- Gug (Grunge)
- ed (echinoid)
- rib (ribbon)
- Btk (Bruton tyrosine kinase)
- crb (crumbs)
- salm (spalt major)
- emc (extra macrochaetae)
- fz2 (frizzled 2)
- tkv (thickveins)
- kn (knot)
- Doc3 (Dorsocross3)
- hid (head involution defective)
- Dcp-1 (Death caspase-1)
- Inx2 (Innexin 2)
- hbs (hibris)
- N (Notch)
- Sxl (Sex lethal)
- Toll-6 (Toll-6)
- Nrg (Neuroglian)
- trn (tartan)
- fz (frizzled)
- numb (numb)

Set: determination of ventral identity (GO:0048264)
